regulation of membrane repolarization
Canis lupus familiaris, Gene Ontology annotations

Any process that modulates the establishment or extent of a membrane potential in the polarizing direction towards the resting potential, usually from positive to negative.

Identifier: GO:0060306
Parent terms: is a regulation of membrane potential; is a regulation of biological process
Regulates: regulates membrane repolarization
Child terms with annotated genes: regulation of membrane repolarization during action potential (4); regulation of cardiac muscle cell membrane repolarization (18)
Aspect: biological process
Evidence codes: IBA biological aspect of ancestor; IEA electronic annotation

Genes annotated directly (1):
- AKAP6 (A-kinase anchoring protein 6): involved in, IBA; IEA

Genes annotated directly: involved in, IEA (7):
- KCNH2 (potassium voltage-gated channel subfamily H member 2)
- KCNQ1 (potassium voltage-gated channel subfamily Q member 1)
- NEDD4L (NEDD4 like E3 ubiquitin protein ligase)
- KCNIP2 (potassium voltage-gated channel interacting protein 2)
- KCNE2 (potassium voltage-gated channel subfamily E regulatory subunit 2)
- KCNE5 (potassium voltage-gated channel subfamily E regulatory subunit 5)
- CASQ2 (calsequestrin 2)

Further genes annotated to more specific terms (14):
CAV3, KCNE3, A0A8I3PYI8, CACNA2D1, KCNH6, CAV1, A0A8I3MQN7, KCNA5, SNTA1, AKAP9, A0A8I3P4I4, SCN5A, RNF207, CACNA1D
